hereditary spastic paraplegia 18A
Rattus norvegicus, Rat Genome Database disease ontology annotations

A hereditary spastic paraplegia 18 that has material basis in heterozygous mutation in the ERLIN2 gene on chromosome 8p11.

Identifier: DOID:0070640
Synonyms: autosomal dominant spastic paraplegia 18; autosomal dominant spastic paraplegia 18A; spastic paraplegia 18A; SPG18A
Parent terms: is a autosomal dominant disease; is a hereditary spastic paraplegia 18
Evidence codes: ISO sequence orthology

Genes annotated directly (1):
- Erlin2 (ER lipid raft associated 2): ISO from OMIM; ISO from ClinVar PMID:25741868
